endocardium formation
Homo sapiens, Gene Ontology annotations

Formation of the endocardium of the heart. The endocardium is an anatomical structure comprised of an endothelium and an extracellular matrix that forms the innermost layer of tissue of the heart, and lines the heart chambers.

Identifier: GO:0060214
Parent terms: is a anatomical structure formation involved in morphogenesis; part of endocardium morphogenesis
Aspect: biological process
Evidence codes: IEA electronic annotation; ISS sequence or structural similarity

Genes annotated directly (3):
- PROX1 (prospero homeobox 1): involved in, ISS; IEA
- SOX17 (SRY-box transcription factor 17): involved in, ISS
- SOX18 (SRY-box transcription factor 18): involved in, ISS
